Gene set: Autoimmune polyendocrinopathy syndrome, type 1
Species: Homo sapiens
Database: Enrichr library DisGeNET
Set type: genes associated with a disease
Resource: https://www.disgenet.org

Genes (11):
- AIRE (autoimmune regulator)
- CASR (calcium sensing receptor)
- DLAT (dihydrolipoamide S-acetyltransferase)
- ECE2 (endothelin converting enzyme 2)
- FOXP3 (forkhead box P3)
- HDC (histidine decarboxylase)
- IL17A (interleukin 17A)
- NUDT10 (nudix hydrolase 10)
- NUDT11 (nudix hydrolase 11)
- RIMS2 (regulating synaptic membrane exocytosis 2)
- TH (tyrosine hydroxylase)
